# Elob (elongin B)

Organism: Mus musculus
Source: ChIP-Atlas target genes
Method: ChIP-seq peaks within 1 kb of the transcription start site, averaged over public experiments; at most 1,000 genes are listed

Genes ranked by mean peak score (967):
Elob, Suz12, Rps29, Oasl1, Asmt, Epop, Slc39a10, Sspn, Sfi1, Dagla, Gpr137, Bad, Ddx17, Hnrnpa2b1, Cbx3, Fyco1, Ap1g1, Vmn2r4, Trp53rkb, Ell, Rbm34, Tcte3, Dynlt2a2, Dynlt2a3, Mrpl1,
Epc2, Opa1, Drg2, Crebzf, Cenpu, Ermardl1, Dcp1a, Ermard, Med23, Srp19, Mterf4, Pdcd5, Rint1, Mrpl44, Gm10406, Mpp7, Tmem167b, Med4, Ccdc57, Rpl27, Aldh18a1, Mtg1, Gins3, Srp68, Eapp,
Banp, Nup133, Cacng2, Nuf2, Klhl20, Mrps23, Cops8, H4f16, Usp30, Dus2, Ddx28, Npm2, Trip4, Psma1, Tcea1, Nudt15, Gm3500, Dus1l, Riok1, Cage1, Dhx33, Ermardl2, Wdr25, Wars1, Mrpl20,
Tex14, Nabp1, Ttc4, Hsbp1, Tatdn3, Nsl1, Stx16, Npas4, Gtf2h3, Eif2b1, Gtf2f2, Acsf3, Pdss2, Trmt5, Slc38a6, Anapc10, Abce1, Kbtbd7, Rrp15, Gtf3c6, Cdk11b, Ccar2, Pcnp, Pfdn2, Nit1,
Eprs1, Zscan22, Mtmr10, Mtif2, Aurkaip1, Alkbh3, Slc33a1, H4c1, Atp5mc2, Mrps15, Stoml2, Rad54l, H3c6, H2bc13, H2ac13, Thoc1, Rdm1, Snrpc, Gtf3c3, Smarca5, Got2, Ahcyl1, Rbl2, H2ac19, H2ac18,
Trp53rka, Palb2, Dctn5, Trap1, Nvl, Ncstn, Copa, Calm1, Mrm3, Glod4, Dnajc16, Tomm22, Sf3a3, Chmp7, Cc2d1a, Brme1, Gosr1, Calr3, 1700030K09Rik, Vamp1, Ndufs3, Kbtbd4, Galk2, Cops2, Epn1,
Snx17, Smn1, Eif2b4, Mrpl30, Mitd1, Sphk2, Rpl18, Phf14, Coxfa4, Sh3glb1, Wdr59, Rpl9, Lias, Tube1, Rrp1, Pigc, Fam229b, 4930558K02Rik, Vamp4, Dnttip2, Ube2j2, Ube4a, Mrpl21, Ighmbp2, H4c12,
Copb1, Ddx47, Ndufaf1, Fra10ac1, Ap4e1, Nat10, Aaas, Tmbim4, Rpgrip1l, Fto, Commd2, Zfp984, Zer1, Chordc1, Snrpd3, Gucd1, Cdk10, Nup153, Srek1ip1, Cwc27, Gpatch8, Ppil3, Nif3l1, Dhx8, Ppp1r12b,
Cpsf1, Dhodh, Taf3, Impdh2, Msh4, Vcpip1, Ndufa9, Mrps33, Erdr1x, Vps13d, Dynlt2b, Krr1, Cdc16, Polr1has, Polr1h, Bbs2, Pdia5, Dux, Clcn4, Rubcn, Fyttd1, Rps28, Ndufa7, Zc3h13, Agk,
Tbc1d19, Dffb, Cep104, Txnl4b, Mrpl15, Dhx38, Snrnp27, Qrich1, Cenpt, Ndufb7, Cdk5rap1, Snrpb2, Sdad1, Polr2j, Hemk1, Ccdc174, Rab29, Eya3, Gm38396, Pus10, Nup54, Dpy19l4, Strbp, Sec22b, Pinx1,
Phf10, Cast, Psph, Cog2, Cct6a, Psmf1, Sugp2, Caprin2, BC003965, Armc6, Znhit6, Sde2, Pex14, Mfsd1, Kmt2a, Klhdc4, Spg11, H3c7, H2bc9, Glra1, Cenpw, Tox4, Terb1, Rab2b, Pafah2,
Rad23a, Pcca, Prpf38a, Orc1, 1110004F10Rik, Snrpe, Mrpl39, Polq, Golga7b, Smg8, Psmg3, Mff, Polr3d, Oma1, Ublcp1, Ahctf1, Arl6ip1, Tfb2m, Cnst, Stk25, H4c4, Gspt1, Dnajc24, Ddx56, Zfp998,
Taco1, Pemt, Ctnna3, Cipc, Vps25, Adgrv1, Pex3, Haspin, Adat2, Gorasp2, Atp7b, Alg11, Zfp114, Sacm1l, Rab5if, Tbc1d22a, Zfp874b, Dhx30, Asf1b, Ncam1, Ercc6l2, Cdk7, Tubgcp5, Rpp14, Ndufb5,
Mrpl47, Htd2, Tbck, Sec23ip, Hdhd3, Eif2b3, Ddx18, Aimp1, Psmb2, Fbrsl1, Lrriq3, Fpgt, Ndufa6, Hspa5, Spink10, Fbxo38, Esco2, Gpn3, Fam216a, Ciao2b, Zfp207, Tbcd, Gcc2, Fam151b, Pls1,
Pde2a, Ndufa5, Kansl3, H3f3b, Exoc3, Asb15, Tmem242, Rpl22, Ptgr2, Rptor, Psmb1, Akap11, Hnrnpm, Ston1, Pfkfb1, Mrpl34, Apex2, Abhd8, Dusp12, Dand5, Cdpf1, Zfp988, Noazfp, Polr2a, Vps35,
Pradc1, Orc6, Cct7, Mycbp2, Isy1, Ddx19b, Zfp609, Zfp11, Xkr7, Styxl1, Mdh2, Ikzf5, H3c2, Cep97, Acadsb, Tra2b, Sar1b, Rpl5, H13, Cox19, Chgb, 2510002D24Rik, Sugct, Mplkip, Man1b1,
Hsph1, Dynlt1b, Ccdc107, Acp2, Wars2, Ubxn1, Pgk1, Magoh, Gm13283, Tmco1, Gle1, Gabarap, Dcps, Prmt7, Poldip3, Gtf2b, Fam149b, Ecd, Cstf1, Commd9, Aurka, Wdr70, Iars1, Bambi, Pbrm1,
Nsrp1, Guf1, Cryzl2, Bin3, Wwox, Slc9a1, Zfp268, Atg101, Rex2, Nfat5, Nceh1, Cyp20a1, Tpp2, Tomm7, Taf11, Rbm33, Elp1, Dnmt1, Abitram, Abcd4, Zfp90, Ttc14, Trmt1l, Swt1, Psmd5,
Mri1, Jrk, Dguok, Zfp959, Srcap, Spdye4b, Snrpd2, Rbak, Qpctl, Nsfl1c, Naxe, Abca3, Abca17, Zbtb26, Tmem270, Rpl3, Rabgap1, Ppip5k2, Pfdn5, Mrpl19, Med11, Ints4, Gm6871, Gm3604, Gin1,
Cdc42se2, Ube2t, Trim35, Mrps18c, Helq, Hars2, Hars1, Grcc10, Xrra1, Spcs2, Ociad1, Nup205, Ncbp2, Gm51425, Eef1a1, Atp6v0e, Ncbp2as2, Taf13, Sod2, Snapin, Sec61a1, Psmd12, Pigu, Med6, Med27,
Med21, Dicer1, Ddx19a, Rab3gap1, Ndufs7, Mpzl3, Gm3696, Ercc5, Cox7a2, Bbc3, Atrip, AW209491, Chct1, Ylpm1, Wdr36, Serac1, Rnf141, Plekhm3, Slc71a2, Gtf2h5, Get1, Dph5, Cpap, Xtbd1, C9orf72,
Acyp2, Matcap2, Tars2, Serinc1, Scai, Ppp1r11, Cep350, Zfp977, Zfp97, Slc19a2, Rfx1, Nmt1, Msra, Lonp1, Kif3a, H2bc12, H2ac12, Catsperd, Ubac2, Sdha, Rmdn3, Pacc1, Ipo8, Hint3, Edem3,
Clu, Ccdc127, Tubb4b, Tpr, Tor1aip2, Tob2, Slc9d1, Srsf7, Rrm1, Odr4, Hemk2, Mecr, Lyrm4, Fars2, Dcun1d2, D5Ertd579e, Arhgef7, AU041133, Stat3, Rpl37, Rbm28, Nsa2, H3c3, Golga3, Gfm2,
Clns1a, Tmed9, Iqcc, Hmox1, Gtf2h2, Cox18, Ap3s2, Ankfy1, Zfp960, Trir, Slc31a1, Saal1, Ranbp2, Nagk, Mlst8, Mapkapk5, Fkbp15, Zfp748, Zcchc9, Wdr37, Ttc5, Taf1c, Ndufc2, Napb, Lama1,
Klf2, H2bc4, H2ac6, Crnkl1, Cfap61, Zfp954, Wdr77, Sf3b2, Nufip2, Kcnt2, B3galnt2, Atp5pb, Zscan26, Uqcrh, Rhot1, Lrrc41, Gid8, Dnajc19, Dido1, Cog7, Chfr, Zfp638, Wdr11, Tti2, Prmt9,
Josd2, Fadd, Dph7, Ambra1, Zfp119b, Xpnpep3, St13, Ostf1, Nmrk1, Hjurp, Dnah8, Dctn6, Crtc1, Ankrd11, Abraxas1, A730008H23Rik, Zkscan8, Trnt1, Tmem222, Srr, Smg6, Rbmxl2, Paip2, Ndufaf5, Ncoa5,
Mnat1, H4c18, Esf1, Eif4e2, Eif3e, Cherp, Zfp709, Yae1d1, Uchl5, Ro60, Rnf115, Rbsn, Polr3c, Mob1b, Mettl26, H4c14, Focad, Arl8b, Alyref2, 3110040N11Rik, Wdr31, Top3b, Tmem101, Slbp, Leprot,
Kmt2d, Jtb, Exosc4, Erc1, Clec16a, Adck5, Zcchc7, Tctn3, Ints9, Hmbox1, Gstm4, Gorab, Epg5, Entpd1, Edc4, Coq9, Ciapin1, Bms1, Amn1, Aktip, Uggt1, Ppil4, Gls, Fbxw8, Dtd1,
Vps29, Utp25, Rad9b, Ipo5, Faim, Ddx55, Cfdp1, Cat, Bod1l, Ankzf1, Zfp961, Sf3b3, Ptpn4, Polr1b, Kbtbd6, Fitm2, Dcaf10, Cog4, Tmem170, Tgfbrap1, Sec13, Psmd4, Mtf2, Itpa, Cep128,
Birc6, AI597479, Vps45, Spaca9, Snrnp25, Nip7, Lmbrd1, Farsa, Csrp1, Cog8, Cdiptos, Cdipt, Ccdc15, C87436, Ak8, Zmym6, Skic8, Tmem127, Snx1, Senp5, Ints10, Ift172, Ift38, Ciao1, 1700037C18Rik,
Wbp4, Elf1, Dync1i2, Ddx49, Cope, R3hcc1, Pold3, Pcbp2, Hacl2, Gtpbp10, Zfp940, Tfcp2, Rnf20, Ric3, H4c17, Gpam, Fbxo47, Ddx46, Tubd1, Rps6kb1, Rbm48, Pex1, Ints12, Heatr5a, Gstcd,
Clcn3, Yipf2, Timm29, Sp1, Slc38a9, Raf1, Plag1, Mctp2, Ddx10, Cnot1, Tbc1d14, Stard5, Rbm5, H4c6, Fam120b, Btbd9, Abcb8, Zfp980, Zfp934, Zfp87, Tmed5, Ssbp1, Slc35e2, Rps6ka1, Mycbp,
H2bc22, H2ac22, Exd2, Ccdc18, Bcap31, Abcd1, Zfp938, Zcwpw2, Trub2, Snapc5, Rnf149, Map3k3, H4c8, Gm14325, Cdk13, Bbs10, Azi2, Ankrd26, Actr6, Zfp936, Taok1, Rfesd, Phrf1, Ost4, Nutf2,
Gtpbp4, Krabd5, Espl1, Cldn12, Zfp660, Topors, Tzmp1, Ggct, Gemin6, Gdpd1, Atl2, Actr3, Acat2, Slitrk5, Ppig, Npm1, Mettl9, Mcph1, Crls1, Chlsn, Sgk1, Ptp4a1, Dstyk, Dnajc18, Comtd1,
Ttc13, Shprh, Neil2, Fbxo31, Etfbkmt, Dctn4, Arv1, Zfp420, Snupn, Ppp3ca, Pgap2, Nup98, Mis12, Derl2, D2hgdh, Crh, Zfp286, Zcchc8, Mzt1, Gpr83, Dtymk, Ccdc91, Bora, Tmem68, Tgs1,
Slc37a4, Rabl2, Pibf1, Pdss1, Mrps31, Mrpl35, Itpr1, H2bc24, H2bc23, H2ac24, H2ac23, Faf1, Dnajc15, Dis3, Rpp25, Rbm22, Pggt1b, Exo5, Coa6, Zfp14, Pcdhga7, Pafah1b2, Nudt3, Kit, Gm3752,
Bbs9, Asxl1, Spata2, Rnf114, Fahd2a, Ttbk2, Thap12, Rpl8, Csde1, Tbrg1, Rnf7, Pdrg1, Ndufc1, Mterf1a, Ints7, Dtl, Ccdc181, Zfp82, Zfp346, Vac14, Scrib, Polg, Nup155, Ufl1, Tomm5,
Stpg2, Rpl15, Nkiras1, Fbxo25, Zfp955a, Tmem87a, Sec61a2, Sap18b, Sap18, Rps7, Ganc, Cr1l, Zfp729a, Tasor, Rbm39, Polg2, Morc2a, H2bc6, Rpusd4, Fastkd1, Sir2l1, Calu, Prpf18, Pofut2, Pex11g,
Caml, Trpm7, Guk1, Lsm14a, Rwdd1, Ppp1r15b, Rraga, Map3k7, Stk32c, Lrrc27, Haus6, Stx12, Serpini1, Pdcd10, Tbl3, Cstf2t, Rrs1
